Trichogramma pretiosum: curated Gene Ontology annotations
Source: UniProt-GOA
Evidence codes: IDA direct assay

2',3'-cyclic GMP-AMP synthase activity (molecular function, GO:0061501)
- cGLR (Cyclic GMP-AMP synthase-like receptor): enables, IDA PMID:37379839
